Gene list: glutathione metabolic process (GO:0006749)
Species: Caenorhabditis elegans
Database: WormEnrichr library GO Biological Process GeneRIF Predicted zscore
Set type: genes predicted for the term from their co-expression with genes already linked to it

Genes (200):
acl-11 acl-6 acs-13 algn-9 app-1 atl-1 attf-3 B0511.12 bath-40 bris-1 C01F1.6 C04G6.4 C06A5.3 C09D4.4 C17H12.2 C18H2.2 C27F2.7 C30G12.6 C32D5.10 C34B4.2 cank-26 catp-6 chc-1 cip-2A clh-5
clk-2 clr-1 cyk-3 cyld-1 dab-1 daf-2 dagl-2 dars-2 dcaf-1 dgk-4 dip-2 dnj-8 efa-6 efr-3 egl-27 ehbp-1 enpl-1 F07C6.4 F09E5.10 F10G7.9 F23H11.2 F25H2.7 F26F2.7 F26G1.1 F28C1.3
F30F8.9 F41H10.3 F41H10.4 F45F2.10 F53C11.5 F55A12.5 farl-11 fask-1 fbxl-3 fnip-2 fzr-1 gei-17 gex-3 gldi-2 glp-1 gly-10 gly-7 gop-1 hecd-1 hipr-1 hpo-11 hsp-110 hsp-90 hum-1 hum-2
hyl-1 ikke-1 ilcr-2 ima-2 imp-3 ints-2 K03H1.11 K06B9.4 K07H8.2 kdin-1 lat-1 let-711 lin-23 lin-59 lpin-1 lst-6 M01B12.4 M04F3.5 maco-1 marc-6 mars-1 met-2 micu-3 mlst-8 mnk-1
mtm-1 mtm-10 mtm-6 nfx-1 nhl-2 nhr-66 nos-1 npp-12 npp-14 npp-9 nte-1 obr-4 ocrl-1 osgn-1 par-1 par-3 pde-2 pdxk-1 pgap-1 phka-1 phkb-1 phkg-1 pitr-1 pld-1 pmr-1
polq-1 ppm-1.A ptc-1 puf-5 R05D3.12 R10H10.7 R119.1 rabx-5 rde-1 rde-12 reps-1 ret-1 rev-3 rig-4 rin-1 rmh-1 rml-1 rrf-3 rtel-1 sax-7 scav-2 sec-16A.1 sel-11 sel-5 skn-1
smp-1 snf-6 snx-13 spk-1 sqv-5 T11G6.5 T14B4.1 T23B12.6 T28B11.1 tag-77 tat-5 tbc-9 tol-1 tra-2 trmt-6 trpp-8 ttc-17 uba-1 unc-16 unc-40 vab-1 vars-1 vha-7 viln-1 vps-11
vps-15 vps-16 vps-35 vps-50 vps-51 vps-54 vps-8 wago-1 wrn-1 Y17G7B.21 Y50D7A.8 Y54E10A.11 Y59A8B.21 Y71F9B.6 zfp-1 zim-3 ZK1236.1 ZK632.4 ZK688.5 znf-236 ztf-17 ztf-20 zyg-11 zyg-8 zyg-9
